# TCF4

Organism: Homo sapiens
Source: miEAA, miRTarBase mature

microRNAs (15):
hsa-let-7e-5p, hsa-miR-106b-5p, hsa-miR-126-3p, hsa-miR-130b-3p, hsa-miR-155-5p, hsa-miR-17-5p, hsa-miR-181a-5p, hsa-miR-19b-3p, hsa-miR-203a-3p, hsa-miR-204-5p, hsa-miR-20a-5p, hsa-miR-20b-5p, hsa-miR-452-5p, hsa-miR-519d-3p, hsa-miR-93-5p
